# L-arginine biosynthetic process

Organism: Dictyostelium discoideum
Source: Gene Ontology annotations
Aspect: biological process
Evidence codes: IBA biological aspect of ancestor; IEA electronic annotation

The chemical reactions and pathways resulting in the formation of arginine, 2-amino-5-(carbamimidamido)pentanoic acid.

Genes annotated directly (5):
- argB (N-acetylglutamate kinase): involved in, IBA; IEA
- argC (N-acetyl-gamma-glutamyl-phosphate reductase): involved in, IEA; IBA
- argD (acetylornithine 5-aminotransferase): involved in, IBA; IEA
- argE (acetylornithine deacetylase): involved in, IEA
- argJ (N-acetylglutamate synthetase): involved in, IEA

Identifier: GO:0006526
Synonyms: arginine anabolism; arginine biosynthesis; arginine formation; arginine synthesis
Parent terms: is a arginine metabolic process; is a glutamate family amino acid biosynthetic process
